Gene list: Narcolepsy
Species: Homo sapiens
Database: Enrichr library Rare Diseases GeneRIF Gene Lists
Set type: genes associated with a disease
Resource: https://www.ncbi.nlm.nih.gov/gene/about-generif

Genes (265):
ABAT, ABCB1, ACOX3, ACVR1, ADAM10, ADCY8, ADGRA3, ADGRB2, ADGRB3, ADGRG6, ADGRL3, ADH5, AIMP1P1, AKAP1, AKAP6, ALDH3A2, ALOX15B, ALOX5, APBA3, APBB2, APOE, AQP4, ARRB2, ASB13, ASIC2,
ATXN3, BAAT, BAG1, BCAP29, BCL2L14, BDNF, BMP2, BMP7, BNIP2, BRCA1, BRCA2, CACNA1C, CACNB2, CADM1, CAMK1D, CAMK4, CASP8, CCL2, CCN4, CCND2, CCNG2, CCR1, CCR3, CCRL2, CD14,
CD274, CDK5RAP1, CDKN3, CELF2, CERKL, CGRRF1, CHKB, CHRNA5, CHRNB2, CHST2, CIITA, CLOCK, COMT, COP1, CPT1B, CRADD, CRAT, CSF3, CTNNAL1, CWF19L2, CXCL8, CYLC2, CYP17A1, CYP2B6, DAD1,
DAPK1, DCC, DEGS2, DGKB, DNAJB13, DNAJC13, DNMT1, DOC2A, DRD1, DRD2, DRD3, DRD4, DYNC1H1, DYNLT1, EIF3G, ELMOD1, EPS8, FABP3, FAM3D, FFAR4, FGFBP1, FH, FOXO3, GAB1, GABBR1,
GALR3, GAS2, GDF7, GDNF, GFAP, GHRL, GIT1, GPR156, GPR176, GPR6, GRIN2A, GRK5, GTF2H1, HACD2, HCRT, HCRTR1, HCRTR2, HIF1A, HIPK3, HLA-A, HLA-B, HLA-DPB1, HLA-DQA1, HLA-DQA2, HLA-DQB1,
HLA-DRB1, HLA-DRB3, HLA-DRB4, HLA-DRB5, HSD17B12, HSD17B3, HTR1B, HTR2A, ICOSLG, IFN1@, IFNA21, IFNGR1, IFNW1, IGFBP3, IK, IL1A, IL6, ITGB2, KCNA1, KCNK9, KCNMA1, KNTC1, LDHA, LEP, LINC00163,
LUC7L3, MAD1L1, MAOA, MAP3K7, MAPK1, MAPK14, MC1R, MCL1, MDM4, MEFV, MIR320A, MOG, MPO, MS4A3, MVK, MX2, MYH10, NAMPT, NEK6, NFAT5, NFATC2, NLGN1, NPC1, NR4A1, OR10K1,
OR10T2, OR10Z1, OR2S2, OR52B4, OR52D1, OR52E6, OR6C1, OR8S1, ORC5, OXA1L, P2RY11, PARD3B, PAX7, PCLO, PCSK9, PDCD10, PEDS1-UBE2V1, PHLPP1, PICSAR, PLCB2, PLCE1, PLCXD2, POLE, PPARGC1A, PPARGC1B,
PPP2CA, PRKCE, PRKCH, PRKCQ, PRKD1, PRKN, PSEN1, PSEN2, PTEN, PTTG1, RAD1, RFFL, RIC3, RIF1, RUNX3, S100A2, SCARB1, SCGB1A1, SCP2, SDHB, SLC18A1, SLC18A2, SLC2A10, SLC6A4, SNAP25,
SNCA, SORCS1, SPRED2, SRA1, STAP2, STK17A, SUCLG2, SULF1, SYN3, TBX5, TBXAS1, TDP2, TEC, THRB, TIMELESS, TLR5, TNF, TNFRSF10A, TNFRSF1A, TNFRSF1B, TNFSF14, TNFSF4, TOX3, TP53RK, TPH1,
TPI1P2, TRA, TRAF6, TRIB2, TRIM69, TRPC3, TRPS1, TUBB, TVP23CP2, UBB, UBE3A, UHRF1, UQCRC2, VEGFA, WDR37
